protein/peptide modification: increased (aluminium trichloride)
Saccharomyces cerevisiae S288C, Saccharomyces Genome Database phenotype annotations

Parent terms: is a protein/peptide modification: increased

Genes whose perturbation gives this phenotype (1):
- GSH1 (glutamate--cysteine ligase): null, classical genetics, 450% increase in protein carbonylation in the null mutant compared to a 220% increase in wt cells tr PMID:32730711
